# vacuolar sequestering (GO:0043181)

Organism: Homo sapiens
Source: miEAA, GO Annotations indirect mature

microRNAs (3):
- hsa-miR-32-5p
- hsa-miR-92a-3p
- hsa-miR-92b-3p
